Organism: Mus musculus
Source: Alliance of Genome Resources disease annotations
Evidence codes: IEA electronic annotation; TAS traceable author statement

Associated genes (1):
- Trf (transferrin): implicated, TAS (Trf<hpx>); TAS (Trf<hpx>) PMID:3681112 | implicated via orthology, IEA based on TF (Hsa)

Disease: atransferrinemia
A metal metabolism disorder that is characterized by transferrin deficiency, microcytic anemia, and iron loading, and has material basis in autosomal recessive inheritance of homozygous or compound heterozygous mutation in the structural gene for transferrin (TF) on chromosome 3q22.
Identifier: DOID:0050649
Synonyms: Congenital Atransferrinemia; Familial hypotransferrinemia; TF-RELATED CONDITION
Parent terms: is a autosomal recessive disease; is a metal metabolism disorder
